# Cycling cells, Brain

Organism: Mus musculus
Source: singleCellBase
Tissue: Brain

Markers, PMID 31659342 (1):
- Top2a (topoisomerase (DNA) II alpha)

Papers: Stem-cell-derived human microglia transplanted in mouse brain to study human disease
